GO term: regulation of homophilic cell adhesion
Species: Rattus norvegicus
Database: Gene Ontology annotations
Description: Any process that modulates the frequency, rate or extent of homophilic cell adhesion.
Identifier: GO:1903385
Parent terms: is a regulation of cell-cell adhesion
Regulates: regulates homophilic cell-cell adhesion
Child terms with annotated genes: positive regulation of homophilic cell adhesion (1)
Aspect: biological process
Evidence codes: IDA direct assay; ISO sequence orthology

Genes annotated directly (2):
- Ceacam1 (CEA cell adhesion molecule 1): involved in, IDA PMID:8576129
- Tenm3 (teneurin transmembrane protein 3): involved in, ISO

Shown not to apply (3):
- Ptprg (protein tyrosine phosphatase, receptor type, G): involved in, ISO
- Tenm3 : involved in, ISO
- Ptprr (protein tyrosine phosphatase, receptor type, R): involved in, ISO

Further genes annotated to more specific terms (1):
- Ptpn23 (protein tyrosine phosphatase, non-receptor type 23)
